Relations of Homo sapiens IGFBP2 in curated interaction databases, through Pathway Commons

IGFBP2 interacts with ATF2 (BIND) [PMID 15546613]; CDKN1A (BioGRID) [PMID 32302288]; CTNNB1 (BIND) [PMID 15735679]; CUL3 (BioGRID) [PMID 35563538]; DEFA1 (IntAct/BioGRID) [PMID 28514442, 33961781]; DEFA1B (IntAct/BioGRID) [PMID 28514442, 33961781]; E2F1 (BIND) [PMID 11799067, 15619620]; E2F3 (BIND) [PMID 11799067]; E2F4 (BIND) [PMID 11799067, 15525513, 15782160]; EGFR (BioGRID) [PMID 25893308]; ESR1 (BIND) [PMID 15345050]; FLI1 (BIND) [PMID 16007217]; FOXO3 (BIND) [PMID 15688014]; GSDMB (BioGRID) [PMID 21988832]; HDAC6 (BioGRID) [PMID 33961781]; HIF1A (BIND) [PMID 15780936]; IGF1 (BIND/BioGRID/HPRD) [PMID 10407151, 11063745, 12810534]; IGF2 (BIND/BioGRID/HPRD) [PMID 1714916, 10407151, 33961781]; IGFBP3 (HPRD) [PMID 12810534]; IGFBP5 (HPRD) [PMID 12810534]; INO80B (IntAct/BioGRID) [PMID 19095771]; ITGA5 (BioGRID/HPRD) [PMID 15171717, 20514406]; ITGB1 (HPRD) [PMID 15171717]; JUN (BIND) [PMID 15546613]; KLK2 (HPRD) [PMID 11358513].
IGFBP2 interacts with MBD1 (BIND) [PMID 14633992]; MBD2 (BIND) [PMID 14633992]; MBD3 (BIND) [PMID 14633992]; MECP2 (BIND) [PMID 14633992]; MYC (BIND) [PMID 15780936]; NUP35 (BioGRID) [PMID 33961781]; POLR2A (BIND) [PMID 15899964]; RBL2 (BIND) [PMID 15525513]; SP1 (BIND) [PMID 15780936]; ST14 (BioGRID) [PMID 33961781]; TAF1 (BIND) [PMID 15899964, 15988478]; TF (HPRD) [PMID 11297622]; TP53 (BIND) [PMID 15780936, 16009130]; VTN (HPRD) [PMID 12810534].
IGFBP2 is in a complex with IGF2 (CORUM) [PMID 24604839].